Gonadal dysgenesis
Homo sapiens, Enrichr library Rare Diseases AutoRIF ARCHS4 Predictions

Set type: genes associated with a disease
Resource: https://amp.pharm.mssm.edu/geneshot/

Genes (200):
MED25, HS6ST1, AOX1, PLEKHM2, ZSWIM8, PRR12, CYP2C9, TF, GTF3C1, USP19, MLLT1, GLUD1, ACIN1, INTS1, EEF2, PTOV1, VTN, TRIM28, HNRNPL, APOC4-APOC2, ITIH3, PPP6R2, KMT2B, ADH6, DAB2IP,
REPIN1, NFE2L1, MINK1, HPR, XAB2, SKI, SEPTIN9, SNRNP70, USF2, FGA, SLC2A2, POM121, ANAPC2, SUPT6H, SETD1A, FAM168B, TMEM63B, NOP9, F9, CLUH, AGT, CMTR1, CLPTM1, DDB1, CYP2C8,
ZNF865, SMG5, SULT2A1, C4A, PRRC2A, PPP1R12C, ZC3H7B, SYMPK, MEGF8, UBTF, INHA, NEURL4, FBRS, HTT, EPHX1, MTA1, DVL3, PHRF1, ITIH4, DNM2, ERF, ACSM5, KHSRP, SREBF2, POR,
DDX17, NUCB1, DAG1, REXO1, SCAP, HNRNPUL1, ASGR2, HIRA, PPP6R1, FOXO4, MAT1A, ANGPTL3, C8B, F11, ARHGEF11, LSS, SLC23A2, SIN3B, F2, CLCN7, LRP5, C4B, AFM, FBXL19, GJB1,
WDR81, GSK3A, ORM2, MMP15, CNNM3, PC, ATRN, PROC, C8A, TMT1A, SEC16B, CARM1, CDC42BPB, GNB1, NUMA1, PCYT2, TMEM259, CFB, ATXN2L, MTND4P20, SRCAP, STRN4, TAOK2, COL18A1, CSNK1G2,
PTPN23, MGRN1, FAM53B, ATN1, ST6GAL1, SMARCD1, OBSL1, RALGDS, U2AF2, PLCG1, SERPINF2, PLG, ALB, RP11-958N24.1, CHERP, GANAB, ITIH1, PRPF19, FTCD, SERPINF1, APOH, FGB, HNRNPUL2, SCARB1, CNOT3,
BAG6, LONP1, ALDH4A1, SBF1, CABIN1, SLCO1B1, WDTC1, FBRSL1, SERPINA5, SCAF1, ORMDL3, CIC, ATXN7L3, MST1, HCFC1, CYP21A2, FGG, PBX2, AP3D1, GAK, MST1P2, H6PD, PRRC2B, RUSF1, MBL2,
FDXR, UPF1, POLR2A, SERPIND1, NR5A1, CPB2, DCAF15, SRRM2, NCOR2, MOGS, KDM5C, REEP6, SLC22A1, FGL1, UGT2B10, ILF3, CCAR2, HPX, PRKCSH, GATM, CLASRP, CD81, AMBP, NELFB, BTBD2
